# Cytosol

Organism: Homo sapiens
Source: Harmonizome dataset COMPARTMENTS Curated Protein Localization Evidence Scores 2025
Set type: cellular component
Association: protein-cellular component associations by integrating evidence from manual literature curation
Measurement: association by literature curation

The part of the cytoplasm that does not contain organelles but which does contain other particulate matter, such as protein complexes. (Gene Ontology, GO_0005829)

Genes (1000):
UFSP1, CHMP5, PTPMT1, SGSM3, ACSS2, VPS28, IL26, XRCC4, ADCY10, SERPINB8, ELP6, KLHDC1, CITED1, RIPK3, RASA4, EZR, GSTZ1, PDXP, INMT, USP9X, AIF1, NMI, CALR, THRA, PPP6C,
HSPA4L, RGS6, RGS7, RGS1, BCL2L11, BLOC1S1, FANCC, HSPD1, CTSG, PDPN, NT5C1A, WDR91, GSTA4, YWHAG, FGF1, NAA50, TPPP2, C1QBP, DNLZ, PMAIP1, IST1, HERC1, PEX5L, FANK1, XBP1,
FAHD1, ILDR1, COPS5, MAD2L1, GPS2, SFRP1, SIAH2, SHARPIN, CHKA, ALKBH8, FOS, IL1A, COMT, MAPK3, MAPK1, RASGRP2, RAB5A, TNFRSF10A, SNX33, IRGM, TRIM52, TNFRSF25, PGK1, ABL1, BAIAP2L1,
HNRNPC, GART, COX19, EEA1, SH3BGRL, PINK1, KXD1, VPS25, DUOX2, UBE3D, TBC1D16, TBC1D17, HSPA1B, HSPA1A, HSPA1L, HSPA14, PDE2A, PKHD1L1, S100A13, S100A12, KLHL3, UBQLN4, ULK1, ZNRF1, DHDDS,
HDAC1, HDAC3, AP4B1, ZBP1, RAP1GAP, PREX1, RGS10, MGRN1, CLIC4, PCTP, ARHGAP26, PLSCR3, PLSCR1, AKR1B15, ALPK1, RAP1B, LDLR, SPTBN1, BAIAP3, CABP5, TTBK2, DFFB, TRMT2A, PLA2G4B, DIABLO,
CIDEC, FNIP1, PDCD4, ARFGEF2, PDCD10, PRSS55, DMTN, CDO1, PIP4K2A, BAG3, BAG4, WDFY1, GLRX, ATL1, ANXA8L1, NBR1, GEMIN7, LCP2, NAPRT, CIAO1, PARP1, ANKRD2, ANKRD9, DUOXA2, FHIT,
SAR1B, DNAJB2, THEM4, FOXO3, UBR1, GEMIN8, GEMIN2, GEMIN6, GEMIN5, DNAJB8, DNAJB1, DNAJB5, INPP5K, ANXA9, FAF1, PGM2, VPS35, VPS36, KCTD5, MMACHC, RIOK1, AHSP, ERAP1, GNB5, LANCL2,
KLHL22, NLRP9, ZFP36, MMADHC, PPIP5K2, SEC16A, RHOA, METTL18, GK, DCTPP1, SET, SETD4, TOP2B, DGKZ, DGKQ, DGKA, DGKG, TXNDC17, CNDP1, BLOC1S5, BLOC1S2, CLCF1, DHX33, RBM38, TP53INP2,
LYPLA2, RBPMS2, STEAP2, FTSJ1, FAM110A, CLEC16A, MAP2K2, SPHK2, RAC2, DNAJA2, DNAJA4, GID8, TRNT1, EVI5, RASSF9, TTC5, PRDM11, PMVK, HSP90B1, ZFYVE28, ERC1, RAB3IP, TRUB1, GNAS, S100A7,
SEC24C, SEC24B, TRIM48, TRIM40, PFDN4, TBC1D8B, FERMT1, AOX1, RGPD1, SH3RF1, CTNNAL1, BAAT, CA3, FGFR1, PDE3A, BIRC5, NT5C2, FMN2, CYLD, VAMP3, VAMP8, GIMAP6, CORO1B, SIRT5, LDLRAP1,
CTNNB1, SNX3, AKR1C1, NEU2, CHAC1, SH3BGRL3, PALD1, ARMC1, DPYD, NUDT9, HIF1A, PEX19, AIFM2, RAP2B, ALS2, OSBPL2, CCL3, SART1, PDZD11, CABLES1, RNF167, AREL1, NOD1, CASP7, CASP3,
CASP9, AKT1, NCF1, UNC13B, QKI, ECSCR, SEC23A, OSBP, PGAM4, PRMT7, XDH, CABP4, PRICKLE1, SPINK5, SPSB4, MOCS3, TANGO2, ALOX15, ALOX12, IDH1, CCDC88A, BNIPL, WDR81, MYO7A, RAP1GDS1,
PDE6D, MVD, SOX2, CDA, GOLGA3, HMGCLL1, HLCS, GGCT, NDRG2, TALDO1, AKAP7, BAX, BAD, HAAO, ARHGDIB, VPS41, VPS4A, MICAL1, CPNE1, SNRPB, SNRPF, SNRPG, SNRPE, ELAVL1, SPSB2,
SPSB1, RALGDS, SLFN12, PEX7, PEX6, POMP, RPS19, MAP1LC3A, STAC, ACMSD, WASL, VIM, AKR1D1, DAO, ARF6, ARF4, GRB7, CIDEB, MTMR2, STXBP3, PRKCI, SGSM1, KCNAB1, PI4K2B, NHLRC2,
UBXN6, BCL10, PDE1B, SNCA, CFTR, DESI2, TOM1, RASAL1, STK26, GSN, PABPC5, GOLPH3, AASDHPPT, IDE, PCK1, YTHDF3, PPM1F, PPM1D, RMND5B, BLNK, PPP2CA, ARHGAP10, ARFIP1, METTL4, AP5M1,
TTC7B, SRXN1, ATP6V1G3, MVB12B, MVB12A, GPSM1, AIMP2, ANKRA2, ALOX5, TBC1D7, CCND2, TEX264, CLOCK, SH3BP1, HSPA2, HSPA6, HSPA5, HSPA4, HSPA8, NUTF2, SNAPIN, ATG3, TRIM37, LPIN1, STX16,
BRAT1, DUSP7, RIC1, HTRA2, HRNR, NADK, CAPN1, PANK1, PANK3, GPX2, GPX4, YAP1, USP8, USP7, MYO5A, GBP1, GBP4, PDE4A, ALDOB, BORCS6, BORCS7, NOP53, CAVIN2, GFUS, NRDC,
GRK2, EPRS1, BORCS5, HIKESHI, CIAO3, CARD19, BORCS8, ARMH3, CARNMT1, CASTOR2, NAA80, CRPPA, BLTP3B, CASTOR1, EZHIP, AFG2A, NHERF4, UBE2Q2, BCL2A1, ARTN, CPEB3, ABCE1, CALM3, PECR, DDIT4,
BTG2, PSMB6, PHAX, RAB33B, CHMP4C, PDE11A, MAP1B, EPB41L5, AGXT, OTULIN, SHANK1, UNKL, SKA1, HPGDS, CDC42EP2, CDC42EP5, ABI2, ADCY9, MCCC1, SERPINB3, RASA2, SPDL1, NOTCH3, RAPGEF6, RAPGEF2,
WDR11, APEH, AGPS, GPC1, CYTH3, DCK, ARCN1, PRAC1, RILPL2, LSM6, FUOM, FANCM, PNO1, POGZ, IP6K3, USP15, CHCHD6, HNMT, NRP1, YWHAE, DOCK5, DCPS, TSR1, TICRR, AHI1,
ABCB6, ABCB4, HERC5, HERC6, TRAPPC8, TRAPPC1, CDCA5, SPRED1, UBE2R2, COPS2, COPS3, COPS6, FBXL20, PATL1, RICTOR, LRRK2, GPN1, FADD, PPP1R14A, ALKBH3, IL1B, IL18, IL15, AKR1B1, DSC3,
SOD1, TYSND1, BUB1, RPS23, NBAS, KIF3C, PSKH1, PFKL, DOCK11, NIPBL, SLAIN2, SH2D4A, CALB2, POLR3K, GLT1D1, HPD, WDR48, KLHL41, SDE2, OXSM, DGCR8, GET4, QDPR, PTGIR, RB1,
ACTC1, FTH1, THTPA, SERPINB13, GSTT2B, GRB14, HSD17B14, PSMD3, HDAC4, CSTA, UBE2L6, KCNA6, PREX2, PMM2, XPC, PHLDA1, SMAD6, GOLPH3L, APP, MECOM, ASAP2, RHPN1, DYNC1LI1, ATP6V0A1, NANP,
GGPS1, STAT6, PDCL3, CHMP2B, EIF5A2, APBA1, NGB, APPL1, MEMO1, KRT16, KRT10, ALDH1L1, CHAC2, HSPB2, HSPB8, FNIP2, PDCD6, RPIA, ACTR1B, ARL14EP, PRKG2, SSU72, USO1, TARBP2, TBC1D2B,
WDFY3, SLC27A2, AK8, ENDOD1, EXOSC7, PAOX, TXNL4A, TXNL4B, RAB8A, STOX1, RAD21, PIK3C2A, CEP70, CEP72, SMG9, MT1A, BLVRB, NOP58, SNRNP40, NUF2, CASC3, ITPKC, ITPK1, MXD1, SULT1C4,
MIS18A, FER, LONP2, PLEKHH2, IPPK, FLCN, PTPN4, PSMA5, UAP1, AMDHD1, ATP6V1C2, CBR1, CBR3, ANXA5, PMS2, ZC3HAV1L, TSC1, SCLT1, IL37, SOX30, UCHL1, PXDN, DCAF13, PAPSS1, TXK,
TRMT10B, TMEM88, POLK, EI24, DDAH1, WDR24, IGF2BP1, CD109, MAP4K5, NRGN, UPF3B, CLASP1, PGM2L1, XPO5, XPO6, PRDX3, AXIN2, KAT2B, SORD, ALDH1A1, GPRC5B, RHOB, RASGRF2, FEM1B, TP53,
FARSB, STRN, DGKD, DGKE, ALDH8A1, ANK1, ANK3, CENPH, CENPE, CENPU, STAP1, FNBP1L, SH3GL1, WHAMM, GABARAP, CBL, MYL1, MYL9, STK36, DNAAF2, MAP2K1, RSPH1, ZAP70, GID4, NEMF,
LGALS4, PRDM16, ACOT12, LIMD1, CDK16, KRT74, KRT71, KRT72, DAXX, GNAQ, NMNAT2, NAA11, MSI2, TPX2, ACTR3, HIPK3, S100A1, ANKRD11, SEC24D, SHH, STX5, KIF2B, KYNU, PLK4, AURKAIP1,
SAXO6, CRK, PKN1, PKN3, DCP1B, VPS26A, KCNIP3, CCT6A, HPGD, CACNB3, RPL3L, BUB1B, SENP2, GADL1, CA2, RAPSN, THRSP, NAA15, UBE2S, PDE3B, BIRC3, HAUS1, DTX3L, ARHGEF17, ARHGEF19,
TRIM74, REL, MTERF3, CRYL1, FBXO3, FBXO4, FBXO7, LZTFL1, CCT8, CCT3, CCT5, CMBL, WNK2, FANCD2, DOCK3, DOCK6, EP300, EIF5B, ASB16, ASB17, RNF103-CHMP3, HEXIM2, PML, NUDT7, ARHGAP31,
PEX13, FN3K, NCOR1, TUBB4A, SHC2, FN3KRP, UBP1, TIAM1, ATG10, MCM7, DUSP15, DUSP16, RNF169, ATXN7, NOD2, CCNB2, TCF7L1, EHBP1, CASP6, KRT27, KRT24, SRP14, PDLIM3, RPTOR, KPNB1,
HGD, SLU7, ELMO2, RAB10, MYRF, EHD2, CXXC5, TRIM11, PGAM2, FABP1, TXNDC9, PPARGC1A, CYTIP, TRIM36, IMPA2, EPAS1, INPPL1, ZFYVE9, SACK1B, NPM1, BNIP2, ECSIT, FGD5, POLA2, MED27,
STAM2, ARID3A, NAPSA, WIPI2, ATP6V1A, MLLT10, ARHGEF40, CRTC3, HECA, CCKAR, EIF2B2, MBNL1, SRI, EIF2AK3, ELAC1, EIF2D, DNAJC8, ATP6V1B2, ATM, SERGEF, ERBB2, FRMD7, GMEB2, PTPRR, DNMT3L,
PRKAG2, RLBP1, ARFGAP3, SLX4, RPS11, EIF4A1, MLPH, IRF8, TRIM68, TRIM62, TRIM65, CHODL, HPRT1, PDE9A, BBS5, BBS4, BBS7, AGL, PIK3CA, PPP4C, OLA1, CUL3, RTKN, MAPKAP1, POLR2D,
VBP1, SNIP1, AIFM1, FARP2, SCYL1, CDK2, CDK6, PRKCG, NINL, NUP205, ARID4B, UBXN4, UBXN7, UBXN1, TFEC, JAZF1, ANLN, FBXW11, MYH15, RANBP2, CAPRIN2, CCNT2, LRR1, RNF25, GNPDA2,
NARS2, S100B, CASP10, XRN1, PABPC3, HSF2BP, NFATC3, DLC1, ORC5, BARX2, THOC7, MTMR14, CEP131, MON1A, PPM1B, RMND5A, ABHD10, PTS, ARPC2, ARPC5, ARHGAP17, ARHGAP15, GTF2E1, MGLL, PACSIN2,
RBMS1, LSG1, METTL3, IL16, COASY, IQGAP1, ATP6V1G2, SPC25, NOB1, RPS27A, ABR, CNOT11, KAT6A, NGEF, GRAP, DOK2, PELI2, RPN1, ASB1, ASB5, MASP1, RPS3, RPL29, COMMD9, COMMD4,
NUP35, PLCZ1, ADD2, ADD1, AKNA, LSM3, KRT83, TSEN2, CEP164, DUSP6, DUSP2, PIP5K1B, CAPN2, CDV3, ZCRB1, AK7, ETAA1, FLAD1, HPS5, HPS6, HPS3, NCKIPSD, EIF4H, RPL10L, USP4,
FAM13A, OTOF, STAT3, CIP2A, WAPL, SGO1, GCN1, QARS1, DARS1, ABRAXAS2, HDGFL3, VIRMA, PRUNE1, WASHC2A, NTAQ1, CFAP298, RUBCN, ATP23, FCSK, H2BC5, GUCY1A1, ACOD1, SAMTOR, DRC9, DRC4

Link: http://amigo.geneontology.org/amigo/term/GO:0005829
